# Atelosteogenesis Type 2

Organism: Homo sapiens
Source: Rat Genome Database disease ontology annotations
Evidence codes: EXP inferred from experiment; IAGP association of genotype and phenotype

Genes annotated directly (1):
- SLC26A2 (solute carrier family 26 member 2): EXP from CTD; IAGP from ClinVar; IAGP from OMIM; 10 more

Identifier: DOID:9006897
Synonyms: AO2; AOII; atelosteogenesis De La Chapelle type; atelosteogenesis, type II; De La Chapelle Dysplasia; McAlister Dysplasia
Parent terms: is a atelosteogenesis
